establishment of protein localization
Mus musculus, miEAA, miRPathDB GO Biological process mature

microRNAs (8):
mmu-miR-135a-5p, mmu-miR-135b-5p, mmu-miR-151-3p, mmu-miR-1a-3p, mmu-miR-206-3p, mmu-miR-378b, mmu-miR-463-3p, mmu-miR-615-5p
